Organism: Homo sapiens
Source: CellMarker 2.0
Tissue: Lung
Condition: normal

Marker genes (4):
- MALAT1 (metastasis associated lung adenocarcinoma transcript 1): experiment (PMID 33382972)
- MT-CO: experiment (PMID 33382972)
- MT-ND: experiment (PMID 33382972)
- NEAT1 (nuclear paraspeckle assembly transcript 1): experiment (PMID 33382972)

Cell type: OxPhos monocyte, Lung
Papers: Distinct developmental pathways from blood monocytes generate human lung macrophage diversity. Immunity 2021 (PMID 33382972)
